Organism: Mus musculus
Source: CellMarker 2.0
Tissue: Pulmonary arteriy
Condition: normal

Marker genes (1):
- αSMA: experiment (PMID 30557518)

Cell type: Myofibroblast, Pulmonary arteriy
Cell Ontology: CL:0000186
Papers: Disconnect between Fibrotic Response and Right Ventricular Dysfunction. American journal of respiratory and critical care medicine 2019 (PMID 30557518)
